Alanine Transaminase
Homo sapiens, Harmonizome dataset dbGAP Gene-Trait Associations

disease cluster belonging to disease group metabolic (Genetic Association Database)

Set type: trait
Association: gene-trait associations curated from genetic association studies
Measurement: genetic association by data aggregation from genome-wide association and other genetic association studies

Genes (9):
PNPLA3, HECTD4, TTC21B, CTNND2, SLC7A11, NUP37, NTRK3, TTLL7, IKZF2
